Organism: Homo sapiens
Source: Harmonizome dataset CTD Gene-Chemical Interactions
Set type: chemical
Association: gene-chemical associations by manual literature curation
Measurement: association by literature curation

Genes (12):
CCL3, CD36, CYP7A1, CYP7B1, FABP2, IFNG, IL10, MPO, NR1H4, NR1I2, TGFB1, TNF

Gene list: rifaximin
Link: http://ctdbase.org/detail.go?type=chem&acc=C042734
